Gene class: Single cell expression cluster 20: Non-specific - Transcription regulation
Species: Homo sapiens
Database: Human Protein Atlas

Genes (139):
ALKBH5 AMD1 ASXL1 ATXN2L BRD2 BRMS1L BTBD2 BUD13 C12orf43 C2orf15 CACTIN CALM1 CBX4 CCDC138 CCDC97 CCNYL1 CDC42BPG CITED2 CKS2 CYP4V2 DARS2 DDX18 DDX3X DDX5 DIPK2A
DLX2 DNAJA1 EFNA2 EIF5 ENSG00000260170 ENSG00000268133 ENSG00000268643 ENSG00000288000 ENSG00000288684 FAM117A FAM222A FBXO11 FBXO48 FGF18 FOSB FUS GCNA GLS GTF2B H2AX H3-3B H3C1 HDAC10 HNRNPA2B1 HNRNPDL
HSPA8 IER2 IER5L IFIT2 IL2 ING1 INTS15 INTS6 INTS6L IQCN IRF1 IRGM ISY1-RAB43 JUN JUNB JUND KANSL2 KLHL17 KPNA4 LETM2 LINGO3 MIDN MKNK2 MT-ATP8 MTRFR
NASP NCKAP5L NELFB NFE2L3 NUFIP2 NXF1 OASL ODC1 PCF11 PDE4C PITHD1 PKNOX1 PLEKHG2 PLK2 POLG2 POU3F1 PPP1R10 PTBP1 RBBP5 RBM22 RSRP1 SAFB2 SAP18 SERPINE3 SERTAD1
SFPQ SLC10A1 SLC2A4RG SNAI1 SNX31 SOCS1 SPINDOC SPTAN1 SRRM1 SRSF2 SRSF3 SRSF7 TBCC TEX14 TGFB1 TIAL1 TMEM259 TMPRSS9 TNFSF9 TRABD TRIM28 TRMO TSPYL2 TUBB4B TYW2
UBAP2 UBE2S WARS2 WDR47 WDR55 WDR74 YWHAQ ZC3H12A ZMYM5 ZNF280C ZNF296 ZNF597 ZNF700 ZNF92
